Severe combined immunodeficiency atypical
Homo sapiens, Enrichr library Rare Diseases GeneRIF ARCHS4 Predictions

Set type: genes associated with a disease
Resource: https://www.ncbi.nlm.nih.gov/gene/about-generif

Genes (200):
PTPN22, S1PR4, IFI16, VAV1, DAZAP2, WIPF1, ARHGAP25, HLA-A, ACAP1, ICAM3, BTN3A3, PTPN7, CD53, RHOG, SNX20, TBC1D10C, DENND2D, HCLS1, ADGRE2, LPXN, BTN3A1, TAP1, ARHGDIB, TRIM21, TRGV5P,
PARVG, FNBP1, PSTPIP1, CCDC88B, ZAP70, GVINP1, HLA-E, ETS1, NLRC5, RIPOR2, IKBKB, IKZF1, JAML, PCED1B, PPM1M, NCF1, TMC6, PSMB9, CORO1A, DPEP2, IRF1, FGD3, GBP2, RNF166, TNFRSF14,
PTPRC, PIK3CD, SP140, CLEC2D, SELL, NCF4, SHKBP1, LSP1, STK17B, STK4, CD74, GMFG, TRIM22, FERMT3, TCF7, SEPTIN1, PTPRCAP, RASGRP2, PIK3R5, CD247, USP15, LAT2, TP53INP1, ARHGAP30, STK10,
FYB1, NCF1B, IRF9, CYTIP, GALNT7, CD79B, RUNX3, LIMD2, DENND1C, WAS, TNFRSF1B, STAT6, HCK, LGALS9, LCN6, IL10RA, MAP4K1, CARD11, CYTH1, MAT2B, BACH2, TRBC2, RASSF5, DOK3, IL16,
NCF1C, ADGRE5, PSD4, IRF2, DNTT, LYN, ISG20, GRK6, CD48, GPSM3, ITK, CYTH4, UBA7, RCSD1, CYBC1, PARP8, SASH3, TNFAIP8, EVI2B, SH3BP1, DEF6, TMC8, MOB3A, NBEAL2, MYO1F,
LEF1, MYO1G, ARPC1B, DOK2, APBB1IP, CD3E, LAPTM5, RHOH, UNC13D, LCP2, HLA-B, RAC2, CSK, ARRB2, PTK2B, RAG2, ADAM8, RBL2, LCP1, ARHGAP45, CDC42SE1, ELF1, SIPA1, PLCB2, RGS14,
TCIRG1, TRAF3IP3, TAGAP, CCND3, SMAP2, GRK2, PRKCH, RIN3, AKNA, C11orf21, INPP5D, PIK3AP1, TRGV4, DOCK2, RASAL3, RPS6KA1, FLI1, CARMIL2, MBNL1, THEMIS2, ARHGAP4, HLA-C, SLA, TRAC, PIK3CG,
ARHGAP27, APOBEC3G, ARHGEF1, TYK2, MX2, ITGAL, DOCK8, AOAH, FMNL1, ARHGAP9, GMIP, NCKAP1L, ATP2A3, ADCY7, CD37, PTPN6, CASP4, STXBP2, RAG1, P2RY8, VSIR, CIITA, B2M, SELPLG, SP110
